Organism: Danio rerio
Source: Alliance of Genome Resources disease annotations
Evidence codes: IEA electronic annotation

Associated genes (1):
- pex19 (peroxisomal biogenesis factor 19): implicated via orthology, IEA based on PEX19 (Hsa), Pex19 (Dme)

Disease: peroxisome biogenesis disorder 12A
A Zellweger syndrome that has material basis in homozygous mutation in the PEX19 gene on chromosome 1q23.
Identifier: DOID:0080486
Synonyms: PBD12A; peroxisome biogenesis disorder 12A (Zellweger)
Parent terms: is a peroxisomal biogenesis disorder; is a Zellweger syndrome
